Organism: Mus musculus
Source: miEAA, miRTarBase mature

microRNAs (1):
mmu-miR-124-3p

microRNA set: Dcaf7
